# GO0000733 dna strand renaturation

Organism: Rattus norvegicus
Source: miEAA, miRWalk GO mature

microRNAs (5):
- rno-miR-30a-5p
- rno-miR-30b-5p
- rno-miR-30c-5p
- rno-miR-30d-5p
- rno-miR-30e-5p
